Relations of Homo sapiens KCNB2 in MSigDB transcription factor motif sets, through Pathway Commons

KCNB2 has its expression controlled by CUX1; E2F1; EGR1; EGR2; GATA1; GATA2; GTF3A; HMX1; LEF1; MAZ; NF1; NR3C1; SOX9; SPZ1; TCF3.